# Keratosis linearis-ichthyosis congenita-sclerosing keratoderma syndrome ORPHA:281201

Organism: Homo sapiens
Source: Enrichr library Orphanet Augmented 2021
Set type: genes associated with a disease
Resource: http://www.orphadata.org/

Genes (101):
AIMP1, AK6, ALG5, ATP5MG, ATP5MK, ATP5PF, CHCHD1, COA6, COX16, COX17, COX7A2, COX7C, CWC15, DAD1, DPM1, DPY30, DRG1, GPN3, GTF2A2, GTF3C6, HINT1, KGD4, LSM1, LSM3, MCTS1,
METTL5, MMADHC, MRPL1, MRPL13, MRPL14, MRPL15, MRPL18, MRPL33, MRPL47, MRPL51, MRPS10, MRPS18C, MTCH2, NDUFA1, NDUFA12, NDUFA6, NDUFAB1, NDUFAF2, NDUFB3, NDUFB6, NDUFC1, NDUFS4, NDUFS5, NFU1, NOL7,
NOP10, PARK7, PIN4, POLR2K, POMP, PSMA1, PSMA2, PSMA3, PSMA4, PSMA5, PSMA6, PSMA7, PSMB1, PSMB6, PSMC1, PSMC2, PSMD14, RBIS, RNF7, RPL26L1, RPL36AL, SAP18, SEC61B, SEC61G, SF3B6,
SNRPB2, SNRPD3, SNRPE, SNRPF, SNRPG, SRP14, SUMO1, TBCA, THOC7, TIMM10, TIMM17A, TIMM8B, TMA7, TMEM126A, TMEM258, TOMM22, TOMM5, TPRKB, TRMT10C, TXN, TXNDC17, TXNDC9, UCHL3, UQCRQ, VBP1,
VDAC2
